# KRTAP11-1

Organism: Homo sapiens
Source: miEAA, miRTarBase mature

microRNAs (1):
- hsa-miR-7-5p
